progressive microcephaly with simplified gyral pattern and cerebellar hypoplasia
Rattus norvegicus, Rat Genome Database disease ontology annotations

A congenital nervous system abnormality characterized by severe to profound global developmental delay with inability to sit or walk independently, almost no cognitive development, poor visual fixation, and absent speech; progressive, severe microcephaly; and notable structural brain abnormalities apparent on brain imaging, including simplified gyral pattern, lissencephaly, partial or complete agenesis of the corpus callosum, enlarged ventricles, and cerebellar hypoplasia, that has material basis in heterozygous mutation in the CRNKL1 gene on chromosome 20p11.

Identifier: DOID:0070716
Synonyms: MGCH; MICROCEPHALY, PROGRESSIVE, WITH SIMPLIFIED GYRAL PATTERN AND CEREBELLAR HYPOPLASIA
Parent terms: is a autosomal dominant disease; is a congenital nervous system abnormality
Evidence codes: ISO sequence orthology

Genes annotated directly (1):
- Crnkl1 (crooked neck pre-mRNA splicing factor 1): ISO from OMIM; ISO from ClinVar PMID:25741868
